GO term: fatty acid omega-oxidation
Species: Arabidopsis thaliana
Database: Gene Ontology annotations
Description: A fatty acid oxidation process in which the methyl group at the end of the fatty acid molecule (the omega carbon) is first oxidized to a hydroxyl group, then to an oxo group, and finally to a carboxyl group. The long chain dicarboxylates derived from omega-oxidation then enter the beta-oxidation pathway for further degradation.
Identifier: GO:0010430
Parent terms: is a fatty acid oxidation
Aspect: biological process
Evidence codes: IMP mutant phenotype

Genes annotated directly (1):
- HTH (Glucose-methanol-choline (GMC) oxidoreductase family protein): acts upstream of or within, IMP PMID:16404574
